Set: Job did not involve shift work 22620 0
Species: Homo sapiens
Database: Enrichr library UK Biobank GWAS v1
Set type: genes mapped to variants associated with a trait
Resource: https://www.ukbiobank.ac.uk/tag/gwas/

Genes (9):
ASAP2 CHD7 DNM1 FKBP5 KATNIP PNPLA1 RASA2 SH3RF3 XIRP2
